Organism: Saccharomyces cerevisiae
Source: YeastEnrichr library GO Biological Process 2018
Set type: genes annotated to a Gene Ontology biological process

Genes (20):
- KAR2 (Hsp70 family ATPase KAR2)
- SBH1 (Arf family guanine nucleotide exchange factor SBH1)
- SBH2 (Arf family guanine nucleotide exchange factor SBH2)
- SEC61 (translocon subunit SEC61)
- SEC63 (protein-transporting protein SEC63)
- SEC65 (RNA-binding signal recognition particle subunit SEC65)
- SIL1 (Sil1p)
- SRP101 (signal recognition particle receptor subunit alpha)
- SRP102 (Signal recognition particle receptor subunit beta)
- SRP14 (RNA-binding signal recognition particle subunit SRP14)
- SRP21 (signal recognition particle subunit SRP21)
- SRP54 (RNA-binding signal recognition particle subunit SRP54)
- SRP68 (signal recognition particle subunit SRP68)
- SRP72 (signal recognition particle subunit SRP72)
- SSA1 (Hsp70 family ATPase SSA1)
- SSA2 (Hsp70 family chaperone SSA2)
- SSA3 (Hsp70 family ATPase SSA3)
- SSA4 (Hsp70 family chaperone SSA4)
- SSH1 (Ssh1p)
- SSS1 (translocon subunit SSS1)

Gene list: SRP-dependent cotranslational protein targeting to membrane (GO:0006614)
